Organism: Mus musculus
Source: TransmiR v3, ChIP-seq

Level 1: binding at a predicted promoter (26):
mmu-mir-101c, mmu-mir-1195, mmu-mir-1199, mmu-mir-1942, mmu-mir-1970c, mmu-mir-21a, mmu-mir-3073b, mmu-mir-3109, mmu-mir-340, mmu-mir-5100, mmu-mir-5619, mmu-mir-5627, mmu-mir-6236, mmu-mir-6353, mmu-mir-688, mmu-mir-6901, mmu-mir-6909, mmu-mir-6932, mmu-mir-6939, mmu-mir-6940, mmu-mir-7034, mmu-mir-7065, mmu-mir-7088, mmu-mir-7240, mmu-mir-7653,
mmu-mir-8102

Level 2: binding at a promoter supported by high-throughput data (12):
mmu-mir-6900, mmu-mir-5124a, mmu-mir-1929, mmu-mir-1191b, mmu-mir-185, mmu-mir-8114, mmu-mir-6978, mmu-mir-1968, mmu-mir-1843b, mmu-mir-7082, mmu-mir-6930, mmu-mir-3569

Transcription factor: Nr1h4 (nuclear receptor subfamily 1, group H, member 4)
